Gene set: PMC5998130-41467 2018 4619 MOESM7 ESM.xlsx-specificity NCOA3-Gene Name NCOA3
Species: Homo sapiens
Database: Enrichr library Rummagene transcription factors
Study: PMC5998130
Set type: gene sets mined from supplementary tables of open-access papers
Resource: https://rummagene.com/

Genes (1131):
A2M, AARS1, ABCE1, ABCF1, ACIN1, ACP1, ACTN1, ACTN4, ACTR2, ACTR3, ADAR, ADNP, AGO2, AGR2, AHCY, AHNAK, AHSA1, AKAP17A, AKAP17BP, AKAP8, AKAP8L, ALB, ALDH16A1, ALDH18A1, ALDOA,
ALKBH5, ALYREF, ANP32B, ANXA2, ANXA2P2, ANXA7, AP1B1, AP1G1, AP1S1, AP2B1, AP2M1, AP2S1, APEX1, API5, AQR, ARCN1, ARF5, ARG1, ARGLU1, ARID1A, ARID1B, ARID2, ARL6IP4, ARPC1A, ARPC2,
ARPC3, ARPC4, ASH2L, ATAD2, ATP1A1, ATP5F1A, ATXN2L, AZGP1, BAG3, BANF1, BBS7, BCAP31, BCAS2, BCL9L, BCLAF1, BID, BLMH, BLVRB, BMS1, BOLA2, BOLA2B, BPTF, BRIX1, BTF3, BUB3,
BUD23, BUD31, BZW1, C1QC, C1S, C3, C4A, C4B, C4B_2, CA2, CAAP1, CACTIN, CACYBP, CAD, CAND1, CAP1, CAPRIN1, CAPZA1, CAPZB, CARD10, CARM1, CASP14, CAT, CBFB, CBX1,
CBX3, CBX5, CCAR1, CCAR2, CCDC12, CCDC30, CCDC47, CCDC86, CCNL1, CCT2, CCT3, CCT4, CCT5, CCT6A, CCT7, CCT8, CD5L, CDC37, CDC40, CDC42, CDC5L, CDH22, CDK1, CDSN, CELF1,
CENPC, CETN2, CFL1, CHCHD3, CHD4, CHERP, CHMP1A, CHTOP, CIAO1, CIRBP, CKAP4, CKAP5, CLIC1, CLINT1, CLK3, CLP1, CLTA, CLTC, CNOT12, CNOT3, COIL, COL1A1, COL1A2, COPA, COPB1,
COPB2, COPE, COPG1, COPG2, CORO1B, CPNE3, CPSF1, CPSF6, CPSF7, CRABP2, CREBBP, CRIP2, CRNKL1, CROCC, CS, CSDE1, CSE1L, CSRP1, CSTA, CSTF1, CSTF3, CTBP1, CTCF, CTDSPL2, CTNNA1,
CTNNB1, CTNND1, CTTN, CWC15, CWC22, CWF19L1, DAP, DARS1, DAZAP1, DBN1, DCAF7, DCTN1, DCXR, DDB1, DDOST, DDX1, DDX17, DDX18, DDX21, DDX23, DDX24, DDX39A, DDX39B, DDX3X, DDX41,
DDX42, DDX46, DDX5, DDX50, DDX52, DDX54, DDX6, DEK, DHX15, DHX16, DHX38, DHX40, DHX8, DHX9, DKC1, DNAAF5, DNAJA1, DNAJA2, DNAJA3, DNAJB1, DNAJC8, DNAJC9, DNM2, DNMT3B, DRG2,
DSC1, DSC3, DSG1, DSP, DYNC1H1, DYNLL1, EBNA1BP2, ECHS1, EDC3, EDC4, EDF1, EEF1A2, EEF1B2, EEF1D, EEF1G, EEF2, EFTUD2, EHMT1, EIF2AK2, EIF2S1, EIF2S2, EIF3A, EIF3B, EIF3D, EIF3E,
EIF3F, EIF3G, EIF3I, EIF3L, EIF4A1, EIF4A3, EIF4B, EIF4E2, EIF4G1, EIF4G2, EIF4H, EIF5, EIF5A, EIF5AL1, ELAVL1, EMD, EMG1, ENO1, EP300, EPB41L1, EPPK1, EPRS1, ERH, ERP44, ESD,
ESR1, ESRP1, ESRP2, ESYT1, ETFB, EVPL, EWSR1, EXOSC10, EXOSC2, EXOSC5, EXOSC6, EZR, FAM120A, FAM50A, FARSA, FARSB, FASN, FAU, FBL, FBLN5, FBP1, FBXO21, FEN1, FHDC1, FKBP15,
FKBP3, FKBP4, FKBP5, FLAD1, FLG2, FLNA, FLNB, FMR1, FOXA1, FTSJ3, FUBP1, FUBP3, FUS, FXR1, FYTTD1, G3BP1, G3BP2, G6PD, GAK, GANAB, GAPDH, GAR1, GATA3, GATAD2B, GCN1,
GDI2, GFPT1, GGPS1, GLRX3, GNL3, GOLGA2, GOLGB1, GPKOW, GRB2, GREB1, GRHL2, GRSF1, GRWD1, GSDMA, GSN, GTF2I, GTF3C1, GTF3C4, GTPBP4, H1-0, H1-10, H1-2, H1-3, H1-4, H1-5,
H2AX, H2BC26, H3-3A, H3-5, HAL, HAT1, HCFC1, HDAC1, HDAC2, HDGF, HDGFL2, HDLBP, HEATR1, HEATR6, HEXIM1, HIPK1, HK1, HMCES, HMGB1, HMGB2, HMGB3, HMGN1, HMGN2, HNRNPA0, HNRNPA1,
HNRNPA1L2, HNRNPA1L3, HNRNPA2B1, HNRNPA3, HNRNPAB, HNRNPC, HNRNPCL1, HNRNPCL2, HNRNPCL4, HNRNPD, HNRNPDL, HNRNPF, HNRNPH1, HNRNPH2, HNRNPH3, HNRNPK, HNRNPL, HNRNPLL, HNRNPM, HNRNPR, HNRNPU, HNRNPUL1, HNRNPUL2, HP1BP3, HRG,
HRNR, HSD17B4, HSP90AA1, HSP90AA4P, HSP90AB1, HSP90AB3P, HSPA1B, HSPA5, HSPA8, HSPA9, HSPB1, HSPD1, HSPH1, HTATSF1, HYDIN, IARS1, IBTK, IDH1, IGFALS, IGLL1, IGLL5, ILF2, ILF3, IMMT, IMP4,
INF2, IPO5, IQGAP1, IRF2BP2, IRF2BPL, ISCU, ISYNA1, ITPR3, ITPRID2, JUP, KARS1, KHDRBS1, KHSRP, KIDINS220, KIF16B, KIF23, KIF2C, KIF4A, KIF4B, KPNA2, KPNA4, KPNB1, KPRP, KRR1, KRT1,
KRT10, KRT13, KRT14, KRT16, KRT17, KRT18, KRT19, KRT2, KRT33A, KRT5, KRT6A, KRT6B, KRT6C, KRT77, KRT78, KRT8, KRT80, KRT82, KRT85, KRT9, LAD1, LARP1, LARP4, LAS1L, LASP1,
LBR, LDB1, LDHA, LENG8, LGALS1, LGALS3, LGALS7, LGALS7B, LIG3, LLGL2, LMNA, LMNB1, LMNB2, LMX1B, LPCAT1, LRPPRC, LRRC59, LSM14B, LSM4, LSM6, LUC7L, LUC7L2, LUC7L3, LYAR, LYPLA2,
LYZ, MACROH2A1, MACROH2A2, MAD1L1, MAD2L1, MAML1, MAP4, MATR3, MAU2, MCM2, MCM3, MCM5, MCM6, MCM7, MCMBP, MDH2, METAP1, METTL14, MFAP1, MFAP4, MICALL2, MKI67, MLF2, MNAT1, MORC2,
MOV10, MPG, MRTO4, MSH2, MSH6, MTA1, MTA2, MTHFD1, MTPN, MTREX, MYBBP1A, MYH14, MYH9, MYL6, MYO5C, MYOF, NAA11, NAA15, NAA50, NACC1, NAP1L1, NARS1, NAT10, NCAPG, NCBP1,
NCBP3, NCCRP1, NCKAP1, NCOA3, NCOA5, NCOR1, NCOR2, NEBL, NEDD8, NEFL, NFIC, NHERF1, NKAP, NKRF, NMD3, NME1, NOC2L, NOL11, NOL9, NOLC1, NOM1, NONO, NOP16, NOP2, NOP53,
NOP56, NOP58, NOSIP, NPM1, NQO1, NR2F2, NSUN2, NUCKS1, NUCLEOLIN, NUDT16L1, NUDT21, NUMA1, NUP107, NUP133, NUP153, NUP155, NUP160, NUP205, NUP210, NUP50, NUP93, NUP98, NXF1, OGT, P4HB,
PA2G4, PABPC1, PABPC3, PABPN1, PAICS, PAPOLA, PAPSS1, PARK7, PARP1, PCBP1, PCBP2, PCF11, PCMT1, PCNA, PCNP, PDAP1, PDCD11, PDCD6, PDCD6IP, PDHX, PDIA4, PDIA6, PDLIM7, PDS5B, PDXDC1,
PDXDC2P, PEBP1, PELP1, PES1, PFDN2, PFDN4, PFDN5, PFKP, PFN1, PGAM5, PGD, PGK1, PHF5A, PHGDH, PHPT1, PI4KA, PIEZO1, PIN4, PIP, PIP4K2C, PKM, PKP3, PLEC, PLRG1, PNISR,
PNN, POF1B, POGZ, POLDIP3, POLR3C, PPHLN1, PPIA, PPIG, PPIL1, PPIL3, PPIL4, PPL, PPM1G, PPP1CA, PPP1R10, PPP1R12A, PPP2R1A, PPWD1, PQBP1, PRDX1, PRDX2, PRDX6, PREX1, PRKACA, PRKDC,
PRKRIP1, PRMT1, PRMT5, PRP4K, PRPF19, PRPF3, PRPF31, PRPF38B, PRPF4, PRPF40A, PRPF6, PRPF8, PSIP1, PSMA1, PSMA2, PSMA4, PSMA5, PSMC1, PSMC2, PSMC5, PSMD11, PSMD12, PSMD2, PSMD3, PSMD5,
PSMD6, PSMD9, PSME1, PSME3, PSPC1, PTBP1, PTBP3, PTGES3, PTMA, PTPA, PTPN23, PUF60, PUM2, PUM3, PWP2, PXN, PYCR1, PYCR2, QKI, RAB10, RAB18, RAB21, RAB2A, RABGAP1L, RACK1,
RAD23B, RAD50, RAE1, RALY, RAN, RANBP1, RANGAP1, RARA, RARS1, RAVER1, RBBP5, RBBP6, RBBP7, RBM10, RBM12, RBM12B, RBM14, RBM14-RBM4, RBM15, RBM15B, RBM17, RBM22, RBM25, RBM26, RBM27,
RBM28, RBM3, RBM33, RBM39, RBM4, RBM45, RBM47, RBMX, RBMX2, RBPMS, RCC1, RCC2, RDX, RECQL, RECQL5, RNF20, RNF40, RNH1, RNPS1, RPA1, RPF2, RPL10A, RPL11, RPL12, RPL13,
RPL13A, RPL14, RPL15, RPL17, RPL18, RPL18A, RPL19, RPL21, RPL22, RPL22L1, RPL23, RPL23A, RPL24, RPL26, RPL26L1, RPL27, RPL27A, RPL28, RPL29, RPL3, RPL30, RPL31, RPL32, RPL34, RPL35A,
RPL36, RPL36A, RPL36AL, RPL37, RPL37A, RPL37AP8, RPL38, RPL4, RPL5, RPL6, RPL7, RPL7A, RPL7L1, RPL8, RPL9, RPLP0, RPLP0P6, RPLP1, RPN1, RPN2, RPS10, RPS11, RPS12, RPS13, RPS14,
RPS15, RPS15A, RPS16, RPS17, RPS18, RPS19, RPS2, RPS20, RPS21, RPS23, RPS24, RPS25, RPS26, RPS26P11, RPS27, RPS27A, RPS28, RPS3, RPS3A, RPS4X, RPS5, RPS6, RPS7, RPS8, RPS9,
RPSA, RPSA2, RRBP1, RRP1, RRP15, RRP1B, RRP9, RRS1, RSL1D1, RSRC2, RTCB, RTF2, RTRAF, RUVBL1, RUVBL2, RXRA, S100A10, S100A11, S100A16, S100A7, S100A7A, S100A7P3, S100A9, SACK1B, SAFB,
SAFB2, SAP18, SAP30BP, SARNP, SART1, SART3, SBDS, SBSN, SCRIB, SDHA, SEC13, SEC16A, SEC22B, SEC23A, SEC23B, SEC24C, SEC31A, SEMG1, SEMG2, SENP1, SENP3, SERBP1, SERPINA12, SERPINB12, SET,
SETSIP, SF1, SF3A1, SF3A2, SF3A3, SF3B1, SF3B2, SF3B3, SF3B4, SF3B5, SF3B6, SFN, SFPQ, SH3BGRL, SH3BP5, SHMT2, SLITRK2, SLTM, SMARCA2, SMARCA4, SMARCA5, SMARCB1, SMARCC2, SMARCD2, SMARCE1,
SMC1A, SMC3, SMU1, SND1, SNRNP200, SNRNP40, SNRNP70, SNRPA, SNRPA1, SNRPB2, SNRPD1, SNRPD2, SNRPD3, SNRPE, SNRPF, SNU13, SNW1, SNX27, SON, SORD, SOX13, SPCS2, SPECC1, SPEN, SPIN1,
SPTAN1, SREK1, SREK1IP1, SRP14, SRP72, SRPK1, SRPK2, SRRM1, SRRM2, SRRT, SRSF1, SRSF10, SRSF11, SRSF2, SRSF3, SRSF4, SRSF5, SRSF6, SRSF7, SRSF9, SS18, SSB, SSBP1, SSBP3, SSBP4,
SSR4, SSRP1, STARD10, STAU1, STAU2, STIP1, STOM, STRBP, SUB1, SUGP1, SUGP2, SUMO1, SUPT16H, SUPT5H, SYMPK, SYNCRIP, TAF15, TAGLN2, TAOK1, TARDBP, TARS1, TASOR2, TBCB, TBL1X, TBL1XR1,
TBL1Y, TCEA1, TCERG1, TCOF1, TCP1, TET2, TEX10, TFAP2C, TFRC, TGM3, TGOLN2, THOC2, THRAP3, TIA1, TIAL1, TJP1, TJP3, TKT, TLK2, TMA16, TMED10, TMEM214, TMPO, TNPO1, TNPO3,
TOP1, TOP2B, TPI1, TPM3, TPM4, TPR, TPRN, TRA2A, TRA2B, TRIM24, TRIM25, TRIM28, TRIM33, TRIM56, TRIP12, TRIP6, TRIR, TRMT112, TRPS1, TRRAP, TSLIG3A, TSLIG3B, TSR1, TUBB, TUBB3,
TUBB4B, TUFM, TXLNA, TXLNG, TXN, TXNL4A, U2AF1, U2AF2, U2SURP, UBA1, UBAP2L, UBE2I, UBE2M, UBTF, UFD1, UGDH, UHRF1, UNC45A, UPF1, USP5, USP7, UTP14A, UTP14C, VARS1, VASP,
VBP1, VCP, VLDLR, VPS72, WBP11, WDHD1, WDR1, WDR18, WDR33, WDR36, WDR46, WDR82, WTAP, XAB2, XPO1, XPO5, XPOT, XRCC5, XRCC6, XRN2, YBX1, YBX2, YLPM1, YTHDC1, YWHAB,
YWHAE, YWHAG, YWHAH, YWHAQ, YWHAZ, ZC3H11A, ZC3H11B, ZC3H13, ZC3H14, ZC3H18, ZC3H3, ZC3H4, ZC3HC1, ZCCHC8, ZFC3H1, ZFR, ZGPAT, ZMAT2, ZMIZ1, ZMYM2, ZNF124, ZNF136, ZNF207, ZNF326, ZNF512B,
ZNF598, ZNF638, ZNF670, ZNF687, ZNF706, ZYX
